Gene set: ATTENTION DEFICIT HYPERACTIVITY DISORDER AND CONDUCT DISORDER
Species: Homo sapiens
Database: Enrichr library GWAS Catalog 2025
Set type: genes mapped to variants associated with a trait
Resource: https://www.ebi.ac.uk/gwas

Genes (24):
ETV3 KDM4D PKD1L2 RBFOX1 PITRM1 PKD1L3 PDX1 RGL1 KIRREL3 CWC15 MYRFL ABHD13 FZD7 GPR85 PAWR YWHAZ LIG4 DHODH ETV3L PTPRD COLGALT2 GSX1 ATP8B1 AMOTL1
